# fatty acid biosynthetic process (GO:0006633)

Organism: Drosophila melanogaster
Source: FlyEnrichr library GO Biological Process GeneRIF Predicted zscore
Set type: genes predicted for the term from their co-expression with genes already linked to it

Genes (47):
- bdl (borderless)
- boss (bride of sevenless)
- CG17919 (uncharacterized protein)
- cpo (couch potato)
- Dll (Distal-less)
- DopEcR (Dopamine/Ecdysteroid receptor)
- EndoA (Endophilin A)
- Fife (fife)
- Ggamma1 (G protein gamma subunit 1)
- Gr33a (Gustatory receptor 33a)
- Gr64a (Gustatory receptor 64a)
- Gr64e (Gustatory receptor 64e)
- Gr64f (Gustatory receptor 64f)
- H15 (H15)
- iav (inactive)
- ICA69 (Islet cell autoantigen 69 kDa)
- Idgf4 (Imaginal disc growth factor 4)
- Ir25a (Ionotropic receptor 25a)
- Ir76b (Ionotropic receptor 76b)
- Ir84a (Ionotropic receptor 84a)
- Ir93a (Ionotropic receptor 93a)
- Loxl2 (Lysyl oxidase-like 2)
- Mmp1 (Matrix metalloproteinase 1)
- na (narrow abdomen)
- Ncc69 (sodium chloride cotransporter 69)
- Nep1 (Neprilysin 1)
- Nep2 (Neprilysin 2)
- Obp69a (Odorant-binding protein 69a)
- Or42b (Odorant receptor 42b)
- Or47b (Odorant receptor 47b)
- Or65a (Odorant receptor 65a)
- Or67d (Odorant receptor 67d)
- Or83c (Odorant receptor 83c)
- Or92a (Odorant receptor 92a)
- Orco (Odorant receptor co-receptor)
- OSCP1 (Organic solute carrier partner 1)
- qvr (quiver)
- SelG (Selenoprotein G)
- SerT (Serotonin transporter)
- Snmp1 (Sensory neuron membrane protein 1)
- Sp1 (Sp1)
- ss (spineless)
- Tace (tace)
- tau (tau)
- tutl (turtle)
- unc79 (uncoordinated 79)
- unc80 (uncoordinated 80)
